sensitive to non-ionic osmotic stress
Schizosaccharomyces pombe, PomBase single-locus phenotype annotations

A cell phenotype observed in the vegetative growth phase of the life cycle in which cells show increased sensitivity to a non-ionic osmotic stress.

Identifier: FYPO:0002811
Synonyms: decreased growth during cellular response to non-ionic osmotic stress; decreased vegetative cell population growth during cellular response to non-ionic osmotic stress; hypersensitive to non-ionic osmotic stress; sensitive to non-ionic osmotic stress during vegetative growth
Parent terms: is a sensitive to osmotic stress

Genes whose perturbation gives this phenotype (5):
- dad2 (DASH complex subunit Dad2): hos2-M10 (partial_amino_acid_deletion, Not assayed or wild type, cell growth assay) PMID:11193425; dad2delta (deletion, cell growth assay) PMID:11193425
- gpd1 (glycerol-3-phosphate dehydrogenase Gpd1): gpd1delta (deletion, cell growth assay) PMID:8825100
- spl1 (tRNA-Pro): spl1-1 (nucleotide_mutation, Not assayed or wild type, cell growth assay) PMID:19636559
- sty1 (mitogen-activated protein kinase Sty1): spc1-M13 (unknown, Not assayed or wild type, cell growth assay) PMID:7501024
- wis1 (mitogen-activated protein kinase kinase Wis1): wis1delta (deletion, cell growth assay) PMID:7498541
